Gene set: gnptab
Species: Danio rerio
Database: FishEnrichr library GO Biological Process 2018
Set type: genes annotated to a Gene Ontology biological process

Genes (49):
- chd5 (chromodomain helicase DNA binding protein 5)
- chd7 (chromodomain helicase DNA binding protein 7)
- cxcr4a (C-X-C motif chemokine receptor 4a)
- cyp26b1 (cytochrome P450 family 26 subfamily B member 1)
- disc1 (DISC1 scaffold protein)
- dlx1a (distal-less homeobox 1a)
- dlx2a (distal-less homeobox 2a)
- edaradd (EDAR associated via death domain)
- edn1 (endothelin 1)
- eif3ea (eukaryotic translation initiation factor 3, subunit E, a)
- fgf20b (fibroblast growth factor 20b)
- foxi1 (forkhead box i1)
- fras1 (Fraser extracellular matrix complex subunit 1)
- fscn1a (fascin actin-bundling protein 1a)
- gata3 (GATA binding protein 3)
- grhl3 (grainyhead like transcription factor 3)
- kras (KRas proto-oncogene, GTPase)
- lbh (LBH regulator of WNT signaling pathway)
- leo1 (LEO1 component of Paf1/RNA polymerase II complex)
- lrp5 (low density lipoprotein receptor-related protein 5)
- macc1 (MET transcriptional regulator MACC1)
- mmp14a (matrix metallopeptidase 14a (membrane-inserted))
- msx1b (muscle segment homeobox 1b)
- nipbla (NIPBL cohesin loading factor a)
- nipblb (NIPBL cohesin loading factor b)
- nr1h3 (nuclear receptor subfamily 1, group H, member 3)
- pak1 (p21 protein (Cdc42/Rac)-activated kinase 1)
- pdgfra (platelet-derived growth factor receptor, alpha polypeptide)
- pdgfrb (platelet-derived growth factor receptor, beta polypeptide)
- pitx2 (paired-like homeodomain 2)
- pkn2
- prdm5 (PR domain containing 5)
- rad21a (RAD21 cohesin complex component a)
- rbck1 (RanBP-type and C3HC4-type zinc finger containing 1)
- rit1 (Ras-like without CAAX 1)
- rnf2 (ring finger protein 2)
- runx3 (RUNX family transcription factor 3)
- s1pr2 (sphingosine-1-phosphate receptor 2)
- sar1b (secretion associated, Ras related GTPase 1B)
- sharpin (SHANK-associated RH domain interacting protein)
- shrprbck1r (sharpin and rbck1 related)
- smoc2 (SPARC related modular calcium binding 2)
- sphk2 (sphingosine kinase 2)
- tbx1 (T-box transcription factor 1)
- tfap2a (transcription factor AP-2 alpha)
- vgll4l (vestigial like 4 like)
- wnt4 (wingless-type MMTV integration site family, member 4)
- wnt5b (wingless-type MMTV integration site family, member 5b)
- xylt1 (xylosyltransferase I)
